Organism: Aspergillus nidulans FGSC A4
Source: Gene Ontology annotations
Aspect: molecular function
Evidence codes: IBA biological aspect of ancestor; IEA electronic annotation

Genes annotated directly (5):
- ANIA_06394: enables, IBA; IEA
- ANIA_00824 (protein scdA): enables, IEA
- apdG: enables, IBA; IEA
- ANIA_04688 (protein ivdA): enables, IEA
- ANIA_05270: enables, IBA; IEA

Genes annotated directly: enables, IBA (7):
ANIA_01699, ANIA_02264, ANIA_05287, ANIA_06755, ANIA_06761, ANIA_07320, ANIA_10834

Further genes annotated to more specific terms (4):
ANIA_02762, ANIA_03239, ANIA_03880, ANIA_09162

GO term: acyl-CoA dehydrogenase activity
Catalysis of the reaction: a 2,3-saturated acyl-CoA + H+ oxidized [electron-transfer flavoprotein] = a (2E)-enoyl-CoA + reduced [electron-transfer flavoprotein].
Identifier: GO:0003995
Synonyms: acyl CoA dehydrogenase activity; acyl coenzyme A dehydrogenase activity; acyl-CoA reductase activity
Parent terms: is a oxidoreductase activity, acting on the CH-CH group of donors, with a flavin as acceptor
Child terms with annotated genes: glutaryl-CoA dehydrogenase activity (1); long-chain fatty acyl-CoA dehydrogenase activity (1); short-chain fatty acyl-CoA dehydrogenase activity (5)
